MRPL10 (Homo sapiens): relations recorded in curated interaction databases

MRPL10 interacts with AARS2 (BioGRID) [PMID 34079125]; ABCB7 (BioGRID) [PMID 22939629]; ABCC2 (BioGRID) [PMID 22939629]; ACAD9 (BioGRID) [PMID 32877691]; ACTN2 (IntAct/BioGRID) [PMID 25910212]; APP (BioGRID) [PMID 21832049]; ARHGAP31 (IntAct/BioGRID) [PMID 32203420]; AUH (BioGRID) [PMID 32877691]; AURKAIP1 (IntAct/BioGRID) [PMID 29568061, 32737313]; AURKB (IntAct/BioGRID) [PMID 32707033]; AXL (IntAct/BioGRID) [PMID 35384245]; BCR (IntAct/BioGRID) [PMID 32707033]; BCS1L (BioGRID) [PMID 22939629]; C1QBP (BioGRID) [PMID 32877691]; C4BPB (IntAct/BioGRID) [PMID 28514442]; CFTR (IntAct) [PMID 36012204]; CHCHD1 (IntAct) [PMID 32737313]; CLEC16A (BioGRID) [PMID 36538041]; CLPP (BioGRID) [PMID 31056398, 32628020]; COX8A (BioGRID) [PMID 34079125]; CS (BioGRID) [PMID 32877691, 34079125]; DAP3 (IntAct) [PMID 32737313]; DDRGK1 (BioGRID) [PMID 32807901]; ECT2L (IntAct/BioGRID) [PMID 32203420]; EGFR (BioGRID) [PMID 24797263].
MRPL10 interacts with ESR2 (BioGRID) [PMID 29509190]; EXD2 (BioGRID) [PMID 32877691]; FAM9B (IntAct/BioGRID) [PMID 25416956]; FGF8 (IntAct/BioGRID) [PMID 28514442]; FGFR3 (IntAct/BioGRID) [PMID 35384245]; FLT4 (IntAct/BioGRID) [PMID 35384245]; GADD45GIP1 (IntAct/BioGRID) [PMID 25278503, 28514442, 28892042, 32737313, 33961781]; GATD3 (BioGRID) [PMID 32877691]; GFM1 (IntAct/BioGRID) [PMID 32737313, 32877691]; GFM2 (BioGRID) [PMID 32877691]; GRSF1 (BioGRID) [PMID 29395067]; H1-7 (BioGRID) [PMID 33961781]; H2AC4 (BioGRID) [PMID 33961781]; H2AC8 (BioGRID) [PMID 33961781]; HERC2 (BioGRID) [PMID 33961781]; HINT2 (BioGRID) [PMID 32877691]; HNRNPA1 (IntAct/BioGRID) [PMID 26186194, 28514442]; HNRNPU (BioGRID) [PMID 22939629]; HSCB (BioGRID) [PMID 33957083]; HSPD1 (IntAct/BioGRID) [PMID 29568061]; ILF3 (BioGRID) [PMID 22939629]; IMMP2L (IntAct/BioGRID) [PMID 31617661]; IRAK1 (IntAct/BioGRID) [PMID 32707033]; KCNK3 (IntAct) [PMID 36012204]; KLF15 (IntAct/BioGRID) [PMID 35140242].
MRPL10 interacts with KLHL12 (IntAct/BioGRID) [PMID 25416956]; KLHL22 (BioGRID) [PMID 33961781]; LARP7 (BioGRID) [PMID 29845934]; LIN28A (BioGRID) [PMID 33961781]; LONP1 (BioGRID) [PMID 33961781]; LRPPRC (BioGRID) [PMID 32877691]; LRRK2 (IntAct) [PMID 31046837]; MALSU1 (IntAct/BioGRID) [PMID 28514442, 28892042, 33961781]; MDH2 (BioGRID) [PMID 32877691]; METTL15 (BioGRID) [PMID 32877691]; METTL17 (BioGRID) [PMID 32877691]; MGST3 (IntAct) [PMID 29568061]; MIEF1 (IntAct) [PMID 28892042]; MRM1 (BioGRID) [PMID 29568061]; MRM3 (BioGRID) [PMID 33961781]; MRPL1 (IntAct/BioGRID) [PMID 22939629, 26496610, 28514442, 33961781]; MRPL11 (IntAct/BioGRID) [PMID 22939629, 25278503, 28514442, 28892042, 32737313, 32877691 and 1 more]; MRPL12 (IntAct/DIP/BioGRID) [PMID 22003127, 22939629, 28514442, 32737313, 33961781]; MRPL13 (IntAct/BioGRID) [PMID 22939629, 25278503, 28514442, 28892042, 32737313, 33961781]; MRPL14 (IntAct/BioGRID) [PMID 25278503, 28514442, 28892042, 32737313]; MRPL15 (IntAct/BioGRID) [PMID 22939629, 25278503, 26344197, 28514442, 28892042, 32737313 and 1 more]; MRPL16 (IntAct/BioGRID) [PMID 25278503, 28514442, 28892042, 32737313, 33961781]; MRPL17 (IntAct/BioGRID) [PMID 25278503, 28514442, 28892042, 32737313, 33961781]; MRPL18 (IntAct/BioGRID) [PMID 25278503, 28514442, 28892042, 33961781]; MRPL19 (IntAct/BioGRID) [PMID 25278503, 28514442, 28892042, 32737313, 33961781].
MRPL10 interacts with MRPL2 (IntAct/BioGRID) [PMID 25278503, 28514442, 28892042, 32737313, 33961781]; MRPL20 (IntAct/BioGRID) [PMID 25278503, 28514442, 28892042, 32737313, 33961781]; MRPL21 (IntAct/BioGRID) [PMID 25278503, 28514442, 28892042, 32737313, 33961781]; MRPL22 (IntAct/BioGRID) [PMID 25278503, 26344197, 28514442, 28892042, 33961781]; MRPL23 (IntAct/BioGRID) [PMID 22939629, 25278503, 28892042, 32737313, 33961781]; MRPL24 (IntAct/BioGRID) [PMID 25278503, 28514442, 28892042, 32737313, 33961781]; MRPL27 (IntAct/BioGRID) [PMID 25278503, 28514442, 28892042, 32737313, 33961781]; MRPL28 (IntAct/BioGRID) [PMID 25278503, 28514442, 28892042, 32737313, 33961781]; MRPL3 (IntAct/BioGRID) [PMID 22939629, 25278503, 28514442, 28892042, 32737313, 33961781]; MRPL30 (IntAct/BioGRID) [PMID 25278503, 28514442, 28892042, 32737313, 33961781]; MRPL32 (IntAct/BioGRID) [PMID 25278503, 28514442, 28892042, 32737313, 33961781]; MRPL33 (IntAct/BioGRID) [PMID 25278503, 28514442, 28892042, 32737313, 33961781]; MRPL34 (IntAct/BioGRID) [PMID 25278503, 28514442, 28892042, 32737313, 33961781]; MRPL35 (IntAct/BioGRID) [PMID 25278503, 28514442, 28892042, 32737313, 33961781]; MRPL36 (IntAct) [PMID 25278503, 28892042, 32737313]; MRPL37 (IntAct/DIP/BioGRID) [PMID 22003127, 25278503, 28892042, 32737313, 33961781]; MRPL38 (IntAct/BioGRID) [PMID 25278503, 28514442, 28892042, 32737313, 33961781]; MRPL39 (IntAct/BioGRID) [PMID 25278503, 26186194, 28514442, 28892042, 32737313, 33961781]; MRPL4 (IntAct/BioGRID) [PMID 25278503, 26186194, 28514442, 28892042, 32737313, 33961781]; MRPL40 (IntAct/BioGRID) [PMID 25278503, 28514442, 28892042, 32737313, 33961781]; MRPL41 (IntAct/BioGRID) [PMID 22939629, 25278503, 28514442, 28892042, 32737313, 33961781]; MRPL42 (IntAct/BioGRID) [PMID 25278503, 28514442, 28892042, 32737313, 33961781]; MRPL43 (IntAct/BioGRID) [PMID 25278503, 28514442, 28892042, 32737313, 33961781]; MRPL44 (IntAct/BioGRID) [PMID 25278503, 28514442, 28892042, 32737313, 33961781]; MRPL45 (IntAct/DIP/BioGRID) [PMID 22003127, 25278503, 28514442, 28892042, 32737313, 33961781].
MRPL10 interacts with MRPL46 (IntAct/BioGRID) [PMID 25278503, 28514442, 28892042, 32737313, 33961781]; MRPL47 (IntAct/BioGRID) [PMID 25278503, 26186194, 28514442, 28892042, 32737313, 33961781]; MRPL48 (IntAct/BioGRID) [PMID 25278503, 28514442, 28892042, 32737313, 33961781]; MRPL49 (IntAct/BioGRID) [PMID 25278503, 28514442, 28892042, 32737313, 33961781]; MRPL50 (IntAct/BioGRID) [PMID 25278503, 26496610, 28514442, 28892042, 32737313, 33961781]; MRPL51 (IntAct/BioGRID) [PMID 25278503, 28514442, 28892042, 32737313, 33961781]; MRPL52 (IntAct/BioGRID) [PMID 25278503, 28892042, 33961781]; MRPL53 (IntAct/BioGRID) [PMID 25278503, 28514442, 28892042, 32737313, 33961781]; MRPL54 (IntAct) [PMID 28892042, 32737313]; MRPL55 (IntAct/BioGRID) [PMID 28514442, 28892042, 32737313, 33961781]; MRPL57 (IntAct/BioGRID) [PMID 25278503, 28514442, 28892042, 32737313, 33961781]; MRPL58 (IntAct/BioGRID) [PMID 20186120, 22939629, 25278503, 28514442, 28892042, 32737313 and 2 more]; MRPL9 (IntAct/BioGRID) [PMID 25278503, 26496610, 28514442, 28892042, 32737313, 33961781]; MRPS10 (IntAct/DIP) [PMID 22003127, 32737313]; MRPS11 (IntAct) [PMID 32737313]; MRPS12 (IntAct/BioGRID) [PMID 32737313, 32877691]; MRPS14 (IntAct) [PMID 32737313]; MRPS15 (IntAct) [PMID 32737313]; MRPS16 (IntAct) [PMID 32737313]; MRPS17 (IntAct) [PMID 32737313]; MRPS18A (IntAct/BioGRID) [PMID 25278503, 28514442, 28892042, 32737313, 33961781]; MRPS18B (IntAct/DIP) [PMID 22003127, 32737313]; MRPS18C (IntAct) [PMID 32737313]; MRPS2 (IntAct) [PMID 32737313]; MRPS21 (IntAct) [PMID 32737313].
MRPL10 interacts with MRPS22 (IntAct) [PMID 32737313]; MRPS23 (IntAct) [PMID 32737313]; MRPS24 (IntAct) [PMID 32737313]; MRPS25 (IntAct) [PMID 32737313]; MRPS26 (IntAct/BioGRID) [PMID 32737313, 32877691]; MRPS27 (IntAct/DIP) [PMID 22003127, 32737313]; MRPS28 (IntAct) [PMID 32737313]; MRPS30 (IntAct/BioGRID) [PMID 25278503, 26186194, 28514442, 28892042, 32737313, 33961781]; MRPS31 (IntAct) [PMID 32737313]; MRPS33 (IntAct) [PMID 32737313]; MRPS34 (IntAct) [PMID 32737313]; MRPS35 (IntAct) [PMID 32737313]; MRPS5 (IntAct) [PMID 32737313]; MRPS6 (IntAct) [PMID 32737313]; MRPS7 (IntAct) [PMID 32737313]; MRPS9 (IntAct) [PMID 32737313]; MRRF (BioGRID) [PMID 32877691]; MTERF3 (BioGRID) [PMID 32877691]; MTG2 (BioGRID) [PMID 32877691]; MTIF2 (BioGRID) [PMID 32877691]; MTIF3 (BioGRID) [PMID 32877691]; MTRES1 (BioGRID) [PMID 32877691]; MTRF1 (BioGRID) [PMID 32877691]; MTRF1L (BioGRID) [PMID 32877691]; MTRFR (BioGRID) [PMID 32877691].
MRPL10 interacts with MYC (BioGRID) [PMID 35013218]; MYCN (BioGRID) [PMID 35013218]; NDUFAB1 (IntAct) [PMID 28892042]; NEIL1 (BioGRID) [PMID 33961781]; NEURL4 (BioGRID) [PMID 33961781]; NGRN (BioGRID) [PMID 32877691]; NPM1 (BioGRID) [PMID 23402259]; NR3C1 (BioGRID) [PMID 31182584]; NRBP2 (IntAct/BioGRID) [PMID 32707033]; PDHA1 (BioGRID) [PMID 34079125]; PDK1 (IntAct/BioGRID) [PMID 29568061]; PMPCA (BioGRID) [PMID 32877691]; PMPCB (BioGRID) [PMID 32877691]; PNMA1 (IntAct/BioGRID) [PMID 25416956]; PREPL (IntAct/BioGRID) [PMID 28514442, 33961781]; PRKCI (IntAct/BioGRID) [PMID 31980649]; PSKH2 (IntAct/BioGRID) [PMID 32707033]; PTCD3 (IntAct) [PMID 32737313]; RANBP1 (BioGRID) [PMID 35271311]; RARA (BioGRID) [PMID 23402259]; RASA1 (IntAct/BioGRID) [PMID 31980649]; RBMS2 (BioGRID) [PMID 33961781]; RBPMS (BioGRID) [PMID 34133714]; RC3H2 (BioGRID) [PMID 30209976]; RECQL4 (BioGRID) [PMID 29229926].
MRPL10 interacts with REL (IntAct/BioGRID) [PMID 25416956]; RPL10 (BioGRID) [PMID 33961781]; RPL13 (BioGRID) [PMID 33961781]; RPL19 (BioGRID) [PMID 33961781]; RPL36AL (IntAct/BioGRID) [PMID 28514442, 33961781]; RPL37 (BioGRID) [PMID 33961781]; RPL6 (BioGRID) [PMID 33961781]; RPS8 (IntAct/BioGRID) [PMID 26186194, 28514442, 33961781]; SERBP1 (BioGRID) [PMID 28695742]; SLC25A3 (BioGRID) [PMID 22939629]; SLIRP (BioGRID) [PMID 32877691]; SNRNP70 (BioGRID) [PMID 29802200]; SRSF3 (BioGRID) [PMID 33961781]; TACO1 (BioGRID) [PMID 32877691]; TBRG4 (BioGRID) [PMID 32877691]; TCF4 (IntAct/BioGRID) [PMID 25416956]; TFAM (BioGRID) [PMID 32877691]; TRIM67 (BioGRID) [PMID 36215168]; TRMT61B (IntAct/BioGRID) [PMID 29568061]; TRUB2 (BioGRID) [PMID 32877691]; TSFM (BioGRID) [PMID 32877691]; TUFM (BioGRID) [PMID 32877691]; UFL1 (BioGRID) [PMID 32807901]; UQCC1 (IntAct/BioGRID) [PMID 28514442, 33961781]; USP22 (IntAct/BioGRID) [PMID 16169070].
MRPL10 interacts with VCP (BioGRID) [PMID 29540532]; VWA8 (BioGRID) [PMID 32877691]; YARS2 (BioGRID) [PMID 33961781]; YBX1 (BioGRID) [PMID 33961781]; YBX2 (BioGRID) [PMID 33961781]; ZNF483 (BioGRID) [PMID 33961781]; ZZEF1 (IntAct/BioGRID) [PMID 28514442, 33961781].
MRPL10 is in a complex with DAP3 (CORUM) [PMID 14681386]; GADD45GIP1 (IntAct) [PMID 14681455, 25838379, 26789594, 27023846]; KGD4 (CORUM) [PMID 14681386]; LACTB (CORUM) [PMID 14681386]; MRPL1 (IntAct/CORUM) [PMID 14681386, 14681455, 25838379, 26789594, 27023846]; MRPL11 (IntAct/CORUM) [PMID 14681386, 14681455, 25838379, 26789594, 27023846]; MRPL12 (IntAct/CORUM) [PMID 14681386, 14681455, 25838379, 26789594, 27023846]; MRPL13 (IntAct/CORUM) [PMID 14681386, 14681455, 25838379, 26789594, 27023846]; MRPL14 (IntAct/CORUM) [PMID 14681386, 14681455, 25838379, 26789594, 27023846]; MRPL15 (IntAct/CORUM) [PMID 14681386, 14681455, 25838379, 26789594, 27023846]; MRPL16 (IntAct/CORUM) [PMID 14681386, 14681455, 25838379, 26789594, 27023846]; MRPL17 (IntAct/CORUM) [PMID 14681386, 14681455, 25838379, 26789594, 27023846]; MRPL18 (IntAct/CORUM) [PMID 14681386, 14681455, 25838379, 26789594, 27023846]; MRPL19 (IntAct/CORUM) [PMID 14681386, 14681455, 25838379, 26789594, 27023846]; MRPL2 (IntAct/CORUM) [PMID 14681386, 14681455, 25838379, 26789594, 27023846]; MRPL20 (IntAct/CORUM) [PMID 14681386, 14681455, 25838379, 26789594, 27023846]; MRPL21 (IntAct/CORUM) [PMID 14681386, 14681455, 25838379, 26789594, 27023846]; MRPL22 (IntAct/CORUM) [PMID 14681386, 14681455, 25838379, 26789594, 27023846]; MRPL23 (IntAct/CORUM) [PMID 14681386, 14681455, 25838379, 26789594, 27023846]; MRPL24 (IntAct/CORUM) [PMID 14681386, 14681455, 25838379, 26789594, 27023846]; MRPL27 (IntAct/CORUM) [PMID 14681386, 14681455, 25838379, 26789594, 27023846]; MRPL28 (IntAct/CORUM) [PMID 14681386, 14681455, 25838379, 26789594, 27023846]; MRPL3 (IntAct/CORUM) [PMID 14681386, 14681455, 25838379, 26789594, 27023846]; MRPL30 (IntAct/CORUM) [PMID 14681386, 14681455, 25838379, 26789594, 27023846]; MRPL32 (IntAct/CORUM) [PMID 14681386, 14681455, 25838379, 26789594, 27023846].
MRPL10 is in a complex with MRPL33 (IntAct/CORUM) [PMID 14681386, 14681455, 25838379, 26789594, 27023846]; MRPL34 (IntAct/CORUM) [PMID 14681386, 14681455, 25838379, 26789594, 27023846]; MRPL35 (IntAct/CORUM) [PMID 14681386, 14681455, 25838379, 26789594, 27023846]; MRPL36 (IntAct/CORUM) [PMID 14681386, 14681455, 25838379, 26789594, 27023846]; MRPL37 (IntAct/CORUM) [PMID 14681386, 14681455, 25838379, 26789594, 27023846]; MRPL38 (IntAct/CORUM) [PMID 14681386, 14681455, 25838379, 26789594, 27023846]; MRPL39 (IntAct/CORUM) [PMID 14681386, 14681455, 25838379, 26789594, 27023846]; MRPL4 (IntAct/CORUM) [PMID 14681386, 14681455, 25838379, 26789594, 27023846]; MRPL40 (IntAct/CORUM) [PMID 14681386, 14681455, 25838379, 26789594, 27023846]; MRPL41 (IntAct/CORUM) [PMID 14681386, 14681455, 25838379, 26789594, 27023846]; MRPL42 (IntAct/CORUM) [PMID 14681386, 14681455, 25838379, 26789594, 27023846]; MRPL43 (IntAct/CORUM) [PMID 14681386, 14681455, 25838379, 26789594, 27023846]; MRPL44 (IntAct/CORUM) [PMID 14681386, 14681455, 25838379, 26789594, 27023846]; MRPL45 (IntAct/CORUM) [PMID 14681386, 14681455, 25838379, 26789594, 27023846]; MRPL46 (IntAct/CORUM) [PMID 14681386, 14681455, 25838379, 26789594, 27023846]; MRPL47 (IntAct/CORUM) [PMID 14681386, 14681455, 25838379, 26789594, 27023846]; MRPL48 (IntAct/CORUM) [PMID 14681386, 14681455, 25838379, 26789594, 27023846]; MRPL49 (IntAct/CORUM) [PMID 14681386, 14681455, 25838379, 26789594, 27023846]; MRPL50 (IntAct/CORUM) [PMID 14681386, 14681455, 25838379, 26789594, 27023846]; MRPL51 (IntAct/CORUM) [PMID 14681386, 14681455, 25838379, 26789594, 27023846]; MRPL52 (IntAct/CORUM) [PMID 14681386, 14681455, 25838379, 26789594, 27023846]; MRPL53 (IntAct/CORUM) [PMID 14681386, 14681455, 25838379, 26789594, 27023846]; MRPL54 (IntAct/CORUM) [PMID 14681386, 14681455, 25838379, 26789594, 27023846]; MRPL55 (IntAct/CORUM) [PMID 14681386, 14681455, 25838379, 26789594, 27023846]; MRPL57 (IntAct) [PMID 14681455, 25838379, 26789594, 27023846].
MRPL10 is in a complex with MRPL58 (IntAct) [PMID 14681455, 25838379, 26789594, 27023846]; MRPL9 (IntAct/CORUM) [PMID 14681386, 14681455, 25838379, 26789594, 27023846]; MRPS10 (CORUM) [PMID 14681386]; MRPS11 (CORUM) [PMID 14681386]; MRPS12 (CORUM) [PMID 14681386]; MRPS14 (CORUM) [PMID 14681386]; MRPS15 (CORUM) [PMID 14681386]; MRPS16 (CORUM) [PMID 14681386]; MRPS17 (CORUM) [PMID 14681386]; MRPS18A (IntAct/CORUM) [PMID 14681386, 14681455, 25838379, 26789594, 27023846]; MRPS18B (CORUM) [PMID 14681386]; MRPS18C (CORUM) [PMID 14681386]; MRPS2 (CORUM) [PMID 14681386]; MRPS21 (CORUM) [PMID 14681386]; MRPS22 (CORUM) [PMID 14681386]; MRPS23 (CORUM) [PMID 14681386]; MRPS24 (CORUM) [PMID 14681386]; MRPS25 (CORUM) [PMID 14681386]; MRPS26 (CORUM) [PMID 14681386]; MRPS27 (CORUM) [PMID 14681386]; MRPS28 (CORUM) [PMID 14681386]; MRPS30 (IntAct/CORUM) [PMID 14681386, 14681455, 25838379, 26789594, 27023846]; MRPS31 (CORUM) [PMID 14681386]; MRPS33 (CORUM) [PMID 14681386]; MRPS34 (CORUM) [PMID 14681386].
MRPL10 is in a complex with MRPS35 (CORUM) [PMID 14681386]; MRPS5 (CORUM) [PMID 14681386]; MRPS6 (CORUM) [PMID 14681386]; MRPS7 (CORUM) [PMID 14681386]; MRPS9 (CORUM) [PMID 14681386].